# (S)-2-hydroxy-acid oxidase activity

Organism: Drosophila melanogaster
Source: Gene Ontology annotations
Aspect: molecular function
Evidence codes: IBA biological aspect of ancestor; IEA electronic annotation; ISS sequence or structural similarity

Catalysis of the reaction: (S)-2-hydroxy-acid + O2 = 2-oxo acid + H2O2.

Genes annotated directly (1):
- Hao (Hydroxyacid oxidase): enables, IEA; ISS; IBA

Identifier: GO:0003973
Parent terms: is a oxidoreductase activity, acting on the CH-OH group of donors, oxygen as acceptor
